# deubiquitinase activity

Organism: Schizosaccharomyces pombe
Source: Gene Ontology annotations
Aspect: molecular function
Evidence codes: EXP inferred from experiment; IBA biological aspect of ancestor; IDA direct assay; ISM sequence model

An isopeptidase activity that cleaves ubiquitin from a target protein to which it is conjugated.

Genes annotated directly (4):
- sdu1 (PPPDE peptidase family protein): enables, EXP PMID:24313451; IBA
- tif308 (translation initiation factor eIF3h (p40)): enables, ISM
- ubp15 (ubiquitin hydrolase Ubp15): enables, IDA (has input pcn1) PMID:27151298
- ubp16 (ubiquitin hydrolase Ubp16): enables, IDA (has input pcn1) PMID:27151298

Further genes annotated to more specific terms (24):
ubp4, ubp1, ubp14, ubp6, uch2, miy1, csn5, ubp3, sst2, tif306, ubp5, ubp10, ubp9, ubp7, uch1, sgf73, ubp2, mug105, otu1, otu2, rpn11, ubp11, ubp12, ubp8

Identifier: GO:0101005
Synonyms: ubiquitinyl hydrolase activity
Parent terms: is a ubiquitin-like protein peptidase activity
Child terms with annotated genes: cysteine-type deubiquitinase activity (22); K63-linked deubiquitinase activity (2); metal-dependent deubiquitinase activity (20); K48-linked deubiquitinase activity (3)
